ABC-type 3',5'-cyclic GMP transmembrane transporter activity
Drosophila melanogaster, Gene Ontology annotations

Enables the transfer of a solute or solutes from one side of a membrane to the other according to the reaction: ATP + H2O + 3',5'-cyclic GMP(in) = ADP + phosphate + 3',5'-cyclic GMP(out).

Identifier: GO:1905948
Synonyms: 3',5'-cyclic GMP transmembrane-transporting ATPase activity; ATP-dependent 3',5'-cyclic GMP transmembrane transporter activity; ATPase-coupled cGMP transmembrane transporter activity
Parent terms: is a guanine nucleotide transmembrane transporter activity; is a purine ribonucleotide transmembrane transporter activity; is a ABC-type transporter activity
Aspect: molecular function
Evidence codes: IMP mutant phenotype

Genes annotated directly (1):
- w (white): enables, IMP PMID:18310115
